Gene set: overexpressed
Species: Homo sapiens
Database: Harmonizome dataset GeneRIF Biological Term Annotations
Set type: biological term
Association: gene-biological term associations from literature-supported statements describing functions of genes
Measurement: association by literature curation

Genes (1151):
A1BG, ABCB1, ABCC8, ABCG2, ACBD3, ACE, ACP3, ADAM10, ADAM12, ADAM15, ADAM17, ADAM28, ADAM8, ADAM9, ADAMTS5, ADAR, ADGRF1, ADIPOR1, ADIPOR2, ADIRF, ADM, ADORA1, ADORA2B, ADRA1B, ADRA2C,
ADRB1, ADRB3, AGER, AGO2, AGR2, AIF1, AKT1, AKT2, ALDH1A2, ALOX15, ALOX5, AMACR, AMH, AMHR2, ANGPTL7, ANKRD6, ANLN, ANO1, ANXA1, ANXA2, ANXA8L1, AP2M1, APEX1, APLN, APLNR,
APOA2, APOB, APP, APPL1, AQP1, AQP5, AR, AREG, ARHGEF2, ARID3B, ARRB2, ASAH1, ASB9, ASCL1, ASCL2, ASPH, ASPM, ATAD2, ATF2, ATG12, ATG5, ATG7, ATM, ATP12A, ATP1B3,
ATP2B2, ATP7B, AURKA, AURKB, AURKC, AXL, B4GALT3, BACH1, BAG1, BAG3, BAG4, BAG5, BAK1, BARD1, BAX, BAZ2A, BCAM, BCAN, BCL11B, BCL2, BCL2L1, BCL2L2, BCL6, BCOR, BDNF,
BIRC2, BIRC3, BIRC5, BIRC7, BLACAT1, BLM, BMI1, BMPR2, BSG, BTF3, BTRC, BUB1, C12orf42, C1QBP, C1QTNF6, CA12, CA2, CA9, CALM1, CALR, CAMLG, CAMP, CANT1, CARD10, CARM1,
CASP2, CASP3, CASP6, CASP8, CASS4, CAV1, CCAR2, CCDC6, CCL11, CCL2, CCL20, CCL25, CCL26, CCL5, CCN1, CCN2, CCN3, CCN5, CCNA1, CCNB1, CCND1, CCND2, CCND3, CCNE1, CCR6,
CCR9, CD109, CD151, CD177, CD24, CD248, CD276, CD28, CD34, CD38, CD46, CD69, CD70, CD74, CD86, CD9, CDC25A, CDC25B, CDC42, CDC42BPB, CDCA2, CDH1, CDK2, CDK4, CDK5RAP3,
CDKL1, CDKL3, CDKN1A, CDKN2A, CDKN2B, CDKN3, CDON, CEACAM6, CELF1, CENPF, CENPH, CETN1, CFAP45, CFLAR, CHAT, CHEK1, CHI3L1, CHM, CHRNG, CHST4, CIAPIN1, CIP2A, CKLF, CKS1B, CLCN6,
CLDN1, CLDN18, CLDN3, CLDN4, CLDN7, CLIP2, CNR2, COL12A1, COL1A1, COL1A2, COL3A1, COL4A2, COL6A2, COMP, COMT, COPS5, COPS9, COX15, CPEB4, CRB1, CREB1, CRIPTO, CRKL, CRTC2, CRYAB,
CRYBA2, CSTB, CTAG1B, CTBP2, CTLA4, CTNNB1, CTNNBIP1, CTNND2, CTSF, CTSL, CTTN, CUL4A, CUL4B, CXCL12, CXCL13, CXCL8, CXCR4, CXCR6, CYB5B, CYP11B1, CYP11B2, CYP17A1, CYP19A1, CYP1B1, CYP24A1,
CYP2E1, DAP3, DAXX, DBN1, DCK, DCSTAMP, DDX11, DDX5, DEFA1, DEFA3, DEFB103B, DEK, DEPTOR, DERL1, DHPS, DIABLO, DIO1, DIO2, DIO3, DKC1, DKK1, DLK1, DNAJB1, DNAJB1P1, DNMT1,
DNMT3A, DNMT3B, DOHH, DOP1B, DRD2, DRD4, DROSHA, DTL, DUSP1, DUSP6, DUSP7, DVL1, DVL2, DYNLL1, DYRK1A, E2F1, E2F3, E2F5, EDN1, EEF2, EFEMP1, EGF, EGFL6, EGFR, EGR1,
EIF2AK2, EIF4E, EIF4G1, EIF5A, EIF5A2, EIF6, ELN, ENG, ENPEP, ENSA, ENTPD1, EPAS1, EPCAM, EPHA1, EPHA2, EPHA7, EPHB1, EPHB4, EPO, EPOR, ERBB2, ERBB3, ERBIN, ERCC6, ERF,
ERG28, ESM1, ESR1, ESR2, ETV4, EYA2, EZH2, EZR, F2R, F2RL1, F2RL3, F3, FABP1, FABP2, FABP4, FABP5, FAM163A, FAM3C, FAP, FAS, FASN, FAT1, FBLN1, FCGR2A, FCMR,
FGA, FGF10, FGF18, FGF2, FGF4, FGF9, FGFR1, FGFR2, FGFR3, FHIT, FLG, FLT1, FMNL1, FOS, FOSL2, FOXA1, FOXF1, FOXJ1, FOXM1, FOXO1, FOXP1, FOXP3, FOXQ1, FPR1, FPR2,
FSCN1, FSHR, FST, FSTL1, FUBP1, FXR1, G3BP1, GAB2, GABRA3, GAEC1, GAS1, GAS6, GCNT1, GCRG224, GDF15, GDNF, GFAP, GFPT2, GHSR, GIPC1, GIPR, GJB2, GKN3P, GLB1, GLI3,
GLO1, GMNN, GNA12, GNAI3, GNAO1, GNAS, GNL3, GNRHR, GOLGA3, GOLPH3, GPBAR1, GPC3, GPER1, GPR161, GPR18, GPR19, GPR87, GPX1, GPX2, GRB2, GRB7, GREB1, GREM1, GRIN3A, GRN,
GRP, GSK3B, GSTP1, GTSE1, H4C16, HAMP, HAPLN1, HAX1, HBEGF, HBP1, HCLS1, HCRTR1, HDAC1, HDAC2, HDAC6, HDGF, HELLS, HEMK2, HES1, HES6, HEY1, HGF, HIF1A, HIP1, HIPK2,
HIVEP3, HLA-DRA, HMGA1, HMGA2, HMGB1, HMGN2P46, HMMR, HMOX2, HNRNPA2B1, HOTAIR, HOXA1, HOXA10, HOXB7, HOXB9, HOXC8, HPGD, HPSE, HPX, HRAS, HSD11B2, HSD17B1, HSF1, HSP90AA1, HSPA1A, HSPA4,
HSPA5, HSPA8, HSPB1, HSPB8, HSPD1, HSPH1, HTT, HVCN1, ICAM1, ICOS, ID1, ID2, ID4, IFI27, IFNG, IGES, IGF1R, IGF2, IGF2BP1, IGF2BP2, IGF2BP3, IGFBP1, IGH, IKBKE, IKZF2,
IKZF3, IL16, IL17RA, IL17RC, IL18, IL19, IL1A, IL1B, IL1RN, IL21, IL21R, IL31, IL36B, IL36G, IL36RN, IL6, ILK, IMP3, INHBA, INHBB, INSIG2, IRAK1, IRF4, ISG15, IST1,
ITGA3, ITGA4, ITGA6, ITGAL, ITGAV, ITGB1, ITGB2, ITGB3, ITGB6, ITLN1, JAG2, JUN, KAT2A, KAT8, KAZN, KCNC4, KCNH2, KCNJ3, KCNMA1, KDM1A, KDM2A, KDM2B, KDM3A, KDM4B, KDM5B,
KDM6A, KDR, KEAP1, KIAA0319L, KIF14, KIF1B, KIF2C, KISS1, KISS1R, KIT, KLF4, KLF5, KLK12, KLK14, KLK3, KLK4, KLK6, KLRG1, KPNA2, KPNB1, KRAS, KRT20, KRT34, KSR1, LAMA1,
LAMA4, LAMC1, LAMC2, LASP1, LATS2, LBH, LDHA, LEF1, LEP, LEPR, LETMD1, LGALS1, LGALS3, LGALS3BP, LGALS7, LGALS9, LGR5, LIMK1, LIMS1, LIMS2, LIN28A, LIN28B, LMNA, LMO1, LMO4,
LONP1, LOX, LOXL1, LOXL2, LPCAT4, LRIG2, LSM4, LTO1, LUC7L3, LVRN, LY6K, LY9, LYN, LYPLA1, MACROH2A1, MAD2L1, MAP2K7, MAP3K8, MAPK1, MAPK14, MAPK3, MAPT, MARK1, MCC, MCL1,
MCM3, MCM7, MDM2, MDM4, MECOM, MED19, MEIS1, MERTK, MET, MGC16025, MIB2, MICA, MICB, MIEF1, MIF, MIR107, MIR10A, MIR10B, MIR124-1, MIR124-2, MIR124-3, MIR125A, MIR130A, MIR141, MIR144,
MIR145, MIR146A, MIR146B, MIR148A, MIR150, MIR155, MIR181B1, MIR181B2, MIR182, MIR183, MIR18A, MIR192, MIR195, MIR196A1, MIR196B, MIR200C, MIR21, MIR210, MIR212, MIR215, MIR22, MIR221, MIR222, MIR223, MIR224,
MIR27A, MIR29A, MIR30A, MIR337, MIR34A, MIR375, MIR378A, MIR421, MIR451A, MIR494, MIR497, MIR552, MIR569, MIR592, MIR9-2, MIR92B, MIR93, MIR96, MIRLET7C, MKI67, MMP1, MMP10, MMP11, MMP13, MMP14,
MMP2, MMP28, MMP7, MMP9, MNX1, MSN, MST1R, MT1F, MT2A, MTDH, MUC1, MUC15, MUC3A, MUC4, MUC5AC, MYB, MYBL2, MYC, MYCN, MYEOV, NAA15, NAIF1, NANOG, NAT1, NCAM1,
NCOA3, NCOA4, NCR1, NDC80, NDRG1, NECTIN1, NECTIN4, NEK6, NEWENTRY, NF1, NFATC1, NFATC2, NFE2, NFIB, NFKB1, NFKB2, NHERF1, NLGN4X, NLRP3, NLRP7, NME1, NME2, NME9, NMU, NNMT,
NOP16, NOP53, NOS2, NOTCH1, NOTCH3, NOTCH4, NOX1, NPM1, NPTX2, NQO1, NR1H4, NR2E1, NR3C1, NR4A3, NRCAM, NRN1, NSD2, NTRK1, NTRK2, NTS, NTSR1, NTSR2, NUF2, NUP62, NUP88,
NUPR1, OAZ1, OCIAD1, OGG1, OLFM4, OR51E1, OR51E2, ORAI1, ORAI2, ORAI3, OXSR1, P2RY2, PADI4, PAK1, PAK4, PAK6, PALLD, PARK7, PARP1, PAX3, PAX7, PAX8, PBK, PBX1, PCA3,
PCSK1, PCSK4, PDCD1, PDCD4, PDCD6, PDF, PDGFRA, PDGFRB, PDIA3, PDLIM7, PDPK1, PDZK1IP1, PFN1, PGK1, PGR, PHB1, PHF19, PHF2, PHF8, PIAS4, PIK3CG, PIK3R1, PILRA, PIM1, PIN1,
PKIB, PKMYT1, PLA2G2A, PLA2G4A, PLAG1, PLAU, PLAUR, PLK1, PLSCR1, PLTP, PLXNB1, PMVK, PNLIP, POGLUT1, POLB, POLM, POSTN, POU2F1, PPARD, PPARG, PPM1D, PPM1H, PPP1R1B, PPP3CA, PRAME,
PRDM14, PRDX1, PRDX3, PRDX4, PREX1, PRF1, PRKAA1, PRKCB, PRKCI, PRKCZ, PRMT5, PROK1, PROS1, PROX1, PRPF8, PRSS8, PSMD10, PTEN, PTGES, PTGES2, PTGES3, PTGS1, PTGS2, PTK2, PTK2B,
PTMA, PTN, PTOV1, PTPN1, PTPN11, PTPN3, PTPRC, PTTG1, PTTG1IP, PUF60, PVT1, RAB23, RAB5A, RACK1, RAD51, RAD9A, RAMP3, RAN, RANBP9, RBM3, RBM39, RBP2, RCAN1, RECQL4, RELA,
REST, RET, RGS16, RGS17, RGS2, RHOA, RIOX2, RNF11, ROBO1, ROCK2, ROR1, RPL19, RPL23, RPL6, RPS2, RPS27, RPS27A, RPS6KA1, RPS6KA2, RRAS2, RREB1, RRM1, RRM2, RSF1, RSPO1,
RTN3, RTN4, RUNX1, RUNX1T1, RUNX2, RUVBL1, RUVBL2, S100A12, S100A4, S100A6, S100A7, SALL4, SATB1, SCARB1, SCG5, SDC1, SELL, SEMA3A, SEMA3G, SENP1, SERBP1, SERPINB13, SERPINB3, SERPINB4, SERPINB5,
SERPINE2, SERTAD2, SET, SETDB1, SFN, SHH, SIRT1, SIX1, SKI, SKIL, SKP2, SLC18A3, SLC26A4, SLC34A2, SLC35D2, SLC39A6, SLC40A1, SLC41A1, SLC5A5, SLC5A7, SLC6A3, SLC6A6, SLC7A5, SLC9A1, SLPI,
SMAD3, SMAD4, SMAD7, SMARCB1, SMC1A, SNAI1, SNCA, SOCS2, SOD1, SOD2, SOX11, SOX2, SOX3, SOX4, SOX9, SPAG9, SPARC, SPIN1, SPINT1, SPINT2, SPON2, SPP1, SPRY4, SPRYD4, SQSTM1,
SRC, SREBF1, SRPX2, SRRT, SSTR1, SSTR2, SSTR5, ST14, STAT1, STAT3, STAT4, STEAP1, STEAP1B, STIM1, STIM2, STMN1, STOML2, SUFU, SULF1, SULF2, SUSD6, SYT2, SYVN1, TACSTD2, TARDBP,
TAS1R3, TASP1, TBC1D3F, TBCE, TBCEL, TBX1, TCEA1, TCF7L2, TCIM, TCL1A, TEK, TESC, TET2, TFDP1, TFF1, TFF3, TGFA, TGFB1, TGFBI, TGFBR2, TGM2, TGM5, TH, THBS1, TIAM1,
TIMELESS, TIMP1, TKTL1, TLR3, TLR4, TMEM106B, TMEM183A, TMSB4X, TNC, TNF, TNFAIP3, TNFAIP8, TNFRSF12A, TNFRSF6B, TNFSF10, TNFSF12, TNFSF13B, TNR, TNS4, TOP2A, TOR1A, TP53, TP53INP1, TP63, TPBG,
TPD52, TRAF1, TRAF2, TRAF3, TRAF4, TRAF5, TRAF6, TRAP1, TRIB3, TRIM11, TRIM31, TRIM37, TRPC1, TRPC4, TRPM8, TSGA10, TSHR, TSPAN13, TSPAN33, TTK, TXN, TXNL4B, TXNRD2, TYMS, TYW2,
UBD, UBE2Q2, UBE2S, UBE4A, UBQLN1, UCHL1, UCK2, UCP2, UGDH, UHMK1, USP10, USP14, USP2, USP32, USP36, USP4, VAT1, VAV3, VCAM1, VCAN, VDR, VEGFA, VEGFC, VIM, VTCN1,
WAS, WASF3, WDR1, WFDC2, WNK3, WNT1, WSB1, WT1, XIAP, XPO1, YAP1, YWHAE, YWHAG, YWHAH, YY1, ZBTB7A, ZEB1, ZFX, ZKSCAN4, ZMIZ1, ZMPSTE24, ZNF217, ZNF367, ZNF43, ZNF689,
ZYX
